microRNA: hsa-miR-324-5p
Species: Homo sapiens
Database: DIANA-TarBase v9

Targets supported by CLASH (21):
- ADGRB2 (adhesion G protein-coupled receptor B2)
- ARHGEF10L (Rho guanine nucleotide exchange factor 10 like)
- BTN3A1 (butyrophilin subfamily 3 member A1)
- CFL1 (cofilin 1)
- DYRK1A (dual specificity tyrosine phosphorylation regulated kinase 1A)
- JCAD (junctional cadherin 5 associated)
- NKX2-5 (NK2 homeobox 5)
- PPIA (peptidylprolyl isomerase A)
- PSMD4 (proteasome 26S subunit ubiquitin receptor, non-ATPase 4)
- PSME1 (proteasome activator subunit 1)
- RER1 (retention in endoplasmic reticulum sorting receptor 1)
- SAP30BP (SAP30 binding protein)
- SNX7 (sorting nexin 7)
- SRRM1 (serine and arginine repetitive matrix 1)
- STXBP4 (syntaxin binding protein 4)
- TACC3 (transforming acidic coiled-coil containing protein 3)
- TRPC4AP (transient receptor potential cation channel subfamily C member 4 associated protein)
- TUBA1B (tubulin alpha 1b)
- VPS51 (VPS51 subunit of GARP complex)
- XPO6 (exportin 6)
- ZBED1 (zinc finger BED-type containing 1)

Targets supported by CLASH, HITS-CLIP (5):
- ACTB (actin beta)
- DEF8 (differentially expressed in FDCP 8 homolog)
- GANAB (glucosidase II alpha subunit)
- SPEN (spen family transcriptional repressor)
- UBE2I (ubiquitin conjugating enzyme E2 I)

Targets supported by Chimeric fragments (22):
- ADO (2-aminoethanethiol dioxygenase)
- BCOR (BCL6 corepressor)
- FUT1 (fucosyltransferase 1 (H blood group))
- G3BP1 (G3BP stress granule assembly factor 1)
- HNRNPA0 (heterogeneous nuclear ribonucleoprotein A0)
- HOXA9 (homeobox A9)
- KIF18B (kinesin family member 18B)
- MSRB3 (methionine sulfoxide reductase B3)
- NSUN4 (NOP2/Sun RNA methyltransferase 4)
- NUP58 (nucleoporin 58)
- PDZD8 (PDZ domain containing 8)
- PHF13 (PHD finger protein 13)
- PIGM (phosphatidylinositol glycan anchor biosynthesis class M)
- PKN2 (protein kinase N2)
- POU2F1 (POU class 2 homeobox 1)
- PROSER1 (proline and serine rich 1)
- RPS6KA3 (ribosomal protein S6 kinase A3)
- TMEM70 (transmembrane protein 70)
- TPCN1 (two pore segment channel 1)
- YTHDF1 (YTH N6-methyladenosine RNA binding protein F1)
- ZNF229 (zinc finger protein 229)
- ZNF703 (zinc finger protein 703)

Targets supported by Chimeric fragments, HITS-CLIP (5):
- ATP2B4 (ATPase plasma membrane Ca2+ transporting 4)
- CHTOP (chromatin target of PRMT1)
- DGKH (diacylglycerol kinase eta)
- SRP9 (signal recognition particle 9)
- ZNRF2 (zinc and ring finger 2)

Targets supported by Chimeric fragments, HITS-CLIP, PAR-CLIP (3):
ELAVL1, GAN, AP1G1

Targets supported by Chimeric fragments, HITS-CLIP, PAR-CLIP, qCLASH (1):
MIER3

Targets supported by Chimeric fragments, PAR-CLIP (3):
- JPT2 (Jupiter microtubule associated homolog 2)
- SLC16A1 (solute carrier family 16 member 1)
- XBP1 (X-box binding protein 1)

Targets supported by Chimeric fragments, PAR-CLIP, qCLASH (1):
C6orf62

Targets supported by Chimeric fragments, qCLASH (1):
RPS6

Targets supported by HITS-CLIP (1437):
AAK1, AARS1, ABAT, ABCA3, ABCB1, ABCF1, ABHD16A, ABI2, ACACA, ACAD8, ACAD9, ACBD3, ACLY, ACO1, ACO2, ACSL3, ACTG1, ACTL6A, ACTN1, ACTN4, ACVR1C, ACVR2A, ADAM23, ADAM9, ADAMTS1,
ADAMTS9, ADAR, ADCK2, ADCY3, ADCY6, ADD3, ADGRB1, ADGRL3, ADGRL4, ADNP2, AFF4, AGAP1, AGAP2, AGL, AGO2, AGPAT3, AHCTF1, AK1, AKAP1, AKAP8L, AKR1A1, ALAD, ALDH1L1, AMD1, AMOT,
AMOTL1, ANAPC13, ANK1, ANK3, ANKH, ANKHD1, ANKHD1-EIF4EBP3, ANKIB1, ANKRD17, ANKRD28, ANKRD42, ANKRD52, ANKZF1, ANXA11, ANXA2, ANXA6, AP1S1, AP2A1, AP3M2, AP5M1, APAF1, APEH, APLNR, APP, APPBP2,
APPL1, APTX, ARF1, ARF3, ARF4, ARFGAP2, ARFGEF1, ARFIP2, ARHGAP31, ARHGAP35, ARHGAP5, ARHGEF12, ARHGEF9, ARID1A, ARID1B, ARID2, ARL2, ARL2-SNX15, ARL2BP, ARL4A, ARL4C, ARL6IP5, ARL8B, ARNT2, ARPC1B,
ARPIN, ARPIN-AP3S2, ASAP2, ASCC1, ASCC3, ASPNAT, ASXL1, ATAD2B, ATAT1, ATG13, ATG4C, ATL3, ATP13A1, ATP1A2, ATP2A2, ATP2B3, ATP6V0A1, ATP6V1A, ATP6V1G2-DDX39B, ATR, ATXN2, ATXN7, B3GAT3, B4GALNT1, B4GALT6,
B4GAT1, BABAM2, BACH2, BAG3, BARD1, BAZ2A, BBS2, BCKDHB, BCL11B, BCL6, BCL9, BEST1, BIRC6, BIVM, BIVM-ERCC5, BLOC1S5-TXNDC5, BLTP1, BLTP2, BLVRB, BMP4, BMPER, BMPR2, BPTF, BRD1, BRPF1,
BRWD3, BSN, BTAF1, BTG2, BTRC, BUB3, C11orf96, C14orf132, C3, C9orf78, CA12, CAB39, CACNA2D1, CADPS, CALD1, CAMKV, CAMSAP1, CAMSAP2, CAND1, CANX, CARNMT1, CARNS1, CASK, CASTOR2, CASZ1,
CBLB, CBLN4, CBX5, CBX8, CC2D1B, CCDC124, CCDC174, CCDC50, CCDC90B, CCND3, CCNY, CCSER2, CD2BP2, CDC40, CDC42BPA, CDC42SE2, CDC73, CDCA7, CDCP1, CDH13, CDK19, CDON, CDS1, CDS2, CEBPZ,
CELF3, CELSR2, CELSR3, CEP131, CEP164, CEP170B, CEP350, CEP97, CERK, CFAP276, CFAP91, CFLAR, CHAF1B, CHD6, CHD8, CHML, CHPT1, CIAPIN1, CKAP5, CLASP1, CLPX, CLSPN, CLSTN2, CLSTN3, CMTM4,
CNN3, CNOT1, CNST, CNTN4, CNTN5, CNTNAP5, COA7, COG1, COL21A1, COL3A1, COL4A1, COMMD7, COPA, COPB2, COQ5, COQ6, COQ9, COTL1, CPA1, CPA2, CPD, CPEB3, CPLANE1, CPSF1, CRABP2,
CRACD, CRACDL, CREBRF, CRTAC1, CRTC2, CSF1R, CSNK1D, CSNK2A1, CSNK2A2, CSPG5, CSPP1, CSRNP2, CSRNP3, CTDNEP1, CTNNA2, CTNNB1, CTNND1, CTNND2, CUL4B, CUL5, CUX1, CWC22, CWF19L1, CYP51A1, DAGLA,
DAPK1, DAZAP1, DBI, DCAF1, DCAF12, DCAF7, DCBLD2, DCTN1, DCTN2, DCUN1D2, DCUN1D4, DCX, DDHD1, DDHD2, DDR2, DDX17, DDX21, DDX28, DDX39B, DDX3X, DDX50, DDX56, DEF6, DGCR8, DGKD,
DGLUCY, DHX15, DHX16, DHX30, DHX9, DISP2, DLAT, DLC1, DLST, DMD, DMTF1, DMXL2, DNAAF9, DNAJA4, DNAJC11, DNAJC13, DNLZ, DNM3, DNMT1, DOCK1, DOCK10, DOCK3, DOCK5, DOCK9, DOLPP1,
DOT1L, DPP8, DPYD, DPYSL5, DR1, DRG2, DSP, DSTYK, DTX3, DYNC1H1, DYNC1LI2, DYNC2H1, DYNLL2, DYNLT2B, DYRK2, DYSF, EARS2, EDEM3, EEF1AKMT2, EFNB3, EFR3A, EGLN1, EGR3, EHD1, EHF,
EIF2A, EIF2AK4, EIF2B3, EIF2S3B, EIF3E, EIF4G1, EIF4G2, ELAVL4, ELF2, ELOVL1, ELP1, EMC1, EMD, EML2, EMP2, ENGASE, ENO2, ENSG00000100101, ENSG00000254673, ENSG00000255330, ENSG00000258539, ENSG00000262526, ENSG00000268790, ENSG00000272822, ENSG00000273088,
ENSG00000273217, ENSG00000283782, ENSG00000284292, ENSG00000284431, ENSG00000285542, ENSG00000285585, ENSG00000285953, ENSG00000285982, ENSG00000285991, ENSG00000286132, ENSG00000287856, ENSG00000288683, ENSG00000288684, ENSG00000288699, ENSG00000288725, ENSG00000288894, ENSG00000289027, ENSG00000289701, ENSG00000290230, EP300, EPB41L3, EPB41L4A, EPHA10, EPHA4, EPRS1,
ERBB3, ERGIC1, ERP44, ESD, ESPL1, ETNK1, ETV3, EXD2, EXOC3, EXOSC4, EXTL3, EZH2, F3, FAIM2, FAM114A1, FAM124A, FAM124B, FAM168B, FAM186B, FAM216A, FAM241A, FAM47E-STBD1, FANCF, FASN, FASTKD1,
FAT3, FBH1, FBN1, FBXL18, FBXO11, FBXO16, FBXO46, FBXW2, FBXW7, FDFT1, FERMT2, FEZ1, FGD1, FGFBP3, FIGNL1, FIGNL2, FKBP9, FLNA, FLNB, FLOT2, FMN2, FMO4, FN1, FNBP4, FOCAD,
FOXG1, FOXJ3, FOXN3, FRAS1, FRRS1L, FRY, FUBP1, FUT9, FXR2, FYCO1, GAA, GAB1, GABBR2, GABPB2, GABRA2, GABRA4, GABRB2, GABRE, GAD1, GALK1, GALNT10, GARS1, GAS7, GCN1, GCOM1,
GDF15, GEMIN5, GEMIN8, GFRA1, GGA1, GIMAP6, GJA1, GLRX, GLYR1, GMPPA, GNA12, GNB1, GNB2, GNL1, GNPDA1, GNPTAB, GNS, GOLPH3, GOSR2, GOT1, GOT2, GP2, GPD2, GPI, GPM6A,
GPM6B, GPRC5B, GPSM1, GPSM2, GPX3, GRIA1, GRID1, GRIN2B, GRM5, GRM7, GSC, GSE1, GSR, GSTM2, GTF3A, GTF3C2, GTPBP10, GTPBP4, GXYLT1, HABP4, HACD3, HAUS1, HDLBP, HEATR6, HECTD1,
HECTD4, HECW1, HECW2, HELB, HERC1, HERC2, HERC4, HERPUD1, HIF1A, HIF1AN, HIPK3, HIRIP3, HJURP, HK1, HK2, HM13, HMGCS1, HMGN4, HNRNPDL, HNRNPH2, HOXA13, HSPA13, HSPA1B, HSPA4, HSPA9,
HSPB1, HSPG2, HTT, HUWE1, HYOU1, IDH1, IFNAR2, IFT52, IGF1, IGFBP4, IKZF5, ILK, IMPA1, ING3, INO80D, INTS1, INTS5, INTS7, INTS9, IRF2BPL, ISCA2, ITGA2, ITGB4, ITGB5, ITIH3,
ITPR3, ITSN1, JAG1, JAK1, JUP, KAT8, KBTBD7, KCNC1, KCNC3, KCND2, KCNH1, KCNJ4, KCNJ6, KCNMA1, KCNN3, KCNT2, KCTD20, KDM5A, KDM5B, KHDRBS2, KIAA0232, KIAA0319L, KIAA0408, KIAA0753, KIAA1217,
KIAA1549L, KIAA1586, KIDINS220, KIF13A, KIF13B, KIF1A, KIF3A, KIF3B, KIT, KLF12, KLF3, KLHDC10, KLHL1, KLHL24, KLHL25, KLHL42, KMT2B, KMT5A, KRIT1, KRTCAP2, KTN1, L3MBTL2, LAMA2, LAMA4, LAMC1,
LAMP2, LANCL1, LARP1, LARP4, LARP4B, LARS2, LASP1, LCLAT1, LDLRAD4, LDLRAP1, LEF1, LEPROT, LIF, LIFR, LIX1, LLGL1, LMCD1, LMNA, LNPEP, LOC128125822, LONRF2, LONRF3, LOXL1, LOXL3, LPCAT4,
LPIN2, LRBA, LRFN5, LRP1, LRP11, LRP12, LRPPRC, LRRC3, LRRC49, LRRC57, LRRC58, LRRC8A, LRRC8D, LRRCC1, LRRN2, LRWD1, LSM6, LURAP1, LYN, LYNX1, MACF1, MADD, MAGED1, MAGI2, MALT1,
MAN2A1, MAN2A2, MAN2B2, MAN2C1, MAP1A, MAP1S, MAP2, MAP2K4, MAP3K1, MAP3K9, MAP4K5, MAP7D1, MAPK10, MAPK14, MAPKAPK2, MARCHF8, MARF1, MARK3, MARVELD2, MAST1, MAST4, MAT2A, MATR3, MAVS, MBD5,
MBP, MCAT, MCM3, MCM6, MCU, MDK, MDN1, MED13, MED13L, MED15, MED27, MED31, MED7, MEF2A, MEF2D, METTL4, MEX3B, MFN1, MFN2, MFSD6, MGA, MGAT4A, MGAT5, MGLL, MIA-RAB4B,
MICOS10-NBL1, MINDY3, MITF, MLF2, MLH1, MLIP, MLLT6, MMP14, MNAT1, MOBP, MPDZ, MPHOSPH8, MPHOSPH9, MRPL28, MRPL33, MRPL38, MRPS27, MRPS31, MRS2, MSANTD4, MSANTD7, MSH5, MSH5-SAPCD1, MSI2, MSL1,
MSN, MT3, MTA3, MTDH, MTHFD1, MTHFD1L, MTMR3, MTMR7, MTMR9, MTSS2, MVP, MXRA7, MYBPC1, MYCBP2, MYH10, MYH9, MYL6, MYLIP, MYO10, MYO3A, MYO5A, MYO5B, MYO5C, MYOF, MYOZ3,
MYZAP, NAA35, NAALAD2, NADK2, NALCN, NANS, NAP1L1, NASP, NBAS, NBEA, NCBP3, NCKIPSD, NCOA2, NCOA4, NCOA6, NCOR1, NCOR2, NDFIP2, NDST1, NDUFA12, NDUFS1, NDUFV1, NEDD8, NEK3, NEK4,
NEK9, NEMP2, NEU1, NFASC, NFAT5, NFATC2, NFIC, NFU1, NGEF, NIPBL, NISCH, NLE1, NLGN4Y, NLK, NOP58, NOSIP, NPTN, NR1D2, NR2C2, NR2F1, NR3C2, NR4A1, NRAP, NRN1, NRP1,
NRP2, NRXN3, NSD1, NSD2, NSD3, NSUN2, NSUN5, NTRK2, NUDT11, NUP155, NUP43, NWD2, NYAP1, OAZ2, OGDH, OGFRL1, OLFM1, OPA1, OSBPL9, OXTR, P2RY12, P3H4, PADI2, PAK1, PALM2AKAP2,
PALS1, PAM, PAN3, PANK3, PANK4, PAPOLA, PARVA, PAWR, PCDH1, PCDH11Y, PCDH17, PCDH18, PCDH19, PCDH7, PCDHA5, PCDHGC3, PCID2, PCSK5, PDHB, PDIA3, PDK1, PDK3, PDK4, PDZRN3, PEDS1-UBE2V1,
PEG3, PEX5, PFKL, PGAP1, PGBD5, PGM2L1, PGM3, PGRMC2, PHAF1, PHC3, PHF1, PHF14, PHF24, PHIP, PHLDA1, PHYKPL, PICK1, PIEZO1, PIK3CA, PIK3CB, PIK3R1, PIP4K2C, PIP5K1B, PIP5K1C, PITPNB,
PLA2G12A, PLA2G4A, PLAA, PLAT, PLCB1, PLCL1, PLD1, PLD5, PLD6, PLEC, PLK2, PLK3, PLOD2, PLTP, PLXDC1, PLXNA4, PMEPA1, PNISR, PNLIPRP1, PNN, PNPLA6, POC1B, POFUT2, POLQ, POLR1A,
POLR1B, POLR3A, POLR3E, POLR3F, POLR3G, POMK, PPARA, PPM1A, PPM1E, PPM1J, PPP1CB, PPP1R15B, PPP1R16B, PPP1R2, PPP2R5D, PPP3CA, PPP3CB, PPP4R3B, PRCP, PRELID1, PRICKLE2, PRKCA, PRKCE, PRKCZ, PRLR,
PRMT2IP, PRNP, PRP4K, PRPF8, PRR5, PRRC2B, PRRC2C, PRSS36, PSD2, PSD3, PSMA7, PSMB3, PSMC3, PSMC4, PSMD2, PSME3, PSME4, PTBP3, PTEN, PTP4A1, PTPN12, PTPN4, PTPN9, PTPRD, PTPRK,
PTPRN, PUM1, PURB, PURG, PUS7, R3HDM1, RAB12, RAB30, RAB31, RAB3GAP1, RAB4B, RAB4B-EGLN2, RAB5B, RABL3, RACGAP1, RAD17, RAD50, RAI14, RALA, RALY, RANBP6, RAPGEF6, RASA1, RASGRF2, RASSF1,
RBBP5, RBFOX2, RBM12, RBM27, RBM27-POU4F3, RBM39, RBMS2, RC3H1, RC3H2, RCAN1, RCOR1, RCOR2, RDH11, REEP1, RET, RETREG1, RETREG3, RFC1, RFTN1, RFX3, RGS7BP, RHOBTB3, RIGI, RMND5A, RNASEH2A,
RNF115, RNF145, RNF149, RNF213, RNF26, RNH1, RNMT, ROBO1, ROCK2, RPH3A, RPIA, RPL23A, RPL5, RPRD1A, RRBP1, RSAD1, RSRC2, RTF1, RTF2, RTN4IP1, RUNX1T1, RYBP, RYR2, S100A16, SAE1,
SALL1, SARDH, SATB1, SATB2, SCAF4, SCAF8, SCAMP1, SCAMP3, SCAND1, SCAP, SCD, SCFD1, SCN1A, SCN2A, SCN3A, SCRIB, SCRN1, SDAD1, SEC24A, SEC61A1, SEMA3F, SEMA3G, SEMA6B, SENP3, SENP3-EIF4A1,
SENP8, SEPHS2, SEPTIN2, SEPTIN3, SEPTIN4, SERINC2, SERPINE2, SESN1, SESTD1, SETD1A, SETD1B, SETD5, SEZ6L, SF3B1, SF3B2, SFT2D1, SGMS1, SGSM3, SH2B1, SH3BGRL, SH3BP5, SH3D19, SH3PXD2A, SH3TC1, SH3TC2,
SHANK2, SHC1, SHISAL1, SHKBP1, SIDT2, SIK2, SIK3, SIKE1, SIN3B, SIPA1L2, SKIC8, SLAIN2, SLC12A2, SLC12A5, SLC12A7, SLC15A3, SLC17A5, SLC18B1, SLC25A14, SLC25A22, SLC25A3, SLC25A4, SLC26A2, SLC27A4, SLC2A3,
SLC35B2, SLC38A3, SLC39A6, SLC39A9, SLC43A3, SLC4A7, SLC6A9, SLC7A2, SLIT1, SLITRK4, SMARCA1, SMARCA5, SMARCD1, SMARCD2, SMC4, SMG1, SMIM13, SMIM7, SMS, SMURF1, SNAP29, SNN, SNPH, SNRNP40, SNRNP70,
SNRPB2, SNTA1, SNX18, SNX25, SOBP, SOCS1, SOCS6, SORBS2, SORL1, SORT1, SOX5, SP1, SP100, SP7, SPAG5, SPAG9, SPIN1, SPOCK1, SPOPL, SPRY2, SPTAN1, SPTBN1, SPTY2D1, SREBF1, SRP68,
SRP72, SRPK2, SRSF1, SRSF2, SRSF4, SRSF5, SRSF9, ST3GAL2, ST3GAL6, ST6GALNAC6-1, ST8SIA2, STBD1, STC2, STIP1, STK26, STK38L, STMN2, STON2, STRAP, STRN, STXBP5, SULF2, SULT2A1, SUSD1, SV2A,
SV2B, SVIL, SYNE2, SYNGR1, SYNJ1, SYNM, SYNPO, SYT14, SYT16, SYTL2, TADA3, TAF5, TAGLN2, TALDO1, TANC2, TAP1, TBC1D12, TBC1D17, TBC1D23, TBC1D9B, TBCCD1, TBL1X, TBL1XR1, TBPL1, TBR1,
TCAF1, TCF3, TEF, TENM1, TENM2, TENM4, TENT4A, TEP1, TET2, TFDP1, TFIP11, TFPI, TGFBRAP1, THAP4, THBS1, THRA, THSD8, THUMPD3, TIA1, TIMP1, TJP1, TKT, TLN2, TM4SF19, TM4SF19-DYNLT2B,
TMC8, TMCO4, TMED10, TMED7-TICAM2, TMEM130, TMEM131, TMEM135, TMEM167B, TMEM184B, TMEM196, TMEM276, TMEM35A, TMEM50A, TMEM8B, TMPPE, TMTC3, TNPO3, TOP2B, TP53BP2, TPBG, TPCN2, TRAK2, TRAPPC1, TRAPPC10, TRIM2,
TRIM26, TRIM28, TRIM32, TRIM36, TRIM37, TRIM44, TRIM54, TRIM56, TRIM66, TRIOBP, TRIP12, TRIP13, TRMT13, TRMT5, TRPM6, TRPS1, TRRAP, TSC22D2, TSHZ1, TSLIG3A, TSPAN14, TTC14, TTC27, TTC3, TTLL11,
TTN, TUBA8, TUBB4B, TUFM, TUG1, TXNDC5, TYMS, TYRO3, TYSND1, TYW1, U2SURP, UAP1, UBA1, UBAP2L, UBASH3B, UBE2J1, UBE2K, UBE2Q2, UBE2V1, UBFD1, UBN1, UBN2, UBR1, UBR4, UBR5,
UBR7, UBXN6, UCK1, UCK2, UGGT1, UGT8, UNC13A, UNC13B, UNC13C, UNC45B, UNC50, UNC80, UQCRB, USP15, USP2, USP30, USP4, USP40, USP47, USP5, UTP25, UTRN, UVSSA, VANGL1, VAPB,
VASH1, VASP, VCPIP1, VDAC1, VEZF1, VIRMA, VMA21, VPS13D, VPS35L, VPS37A, VPS37C, VPS53, VTA1, VWF, WASF2, WASHC1, WASL, WDR11, WDR13, WDR19, WDR7, WDR83, WDR89, WIPF2, WNK3,
WSB1, WSCD1, XIAP, XKR7, XKR8, XPNPEP1, XPNPEP3, XRN1, XRN2, YAF2, YAP1, YLPM1, YOD1, YWHAG, YWHAQ, ZBTB14, ZBTB16, ZBTB20, ZBTB39, ZBTB44, ZBTB9, ZCCHC7, ZDHHC20, ZFHX3, ZFP91,
ZFP91-CNTF, ZFR, ZFTA, ZFX, ZFYVE26, ZFYVE27, ZFYVE9, ZHX3, ZIC5, ZMIZ1, ZMPSTE24, ZMYM3, ZMYND11, ZNF141, ZNF292, ZNF398, ZNF414, ZNF462, ZNF493, ZNF511, ZNF511-PRAP1, ZNF532, ZNF57, ZNF618, ZNF622,
ZNF638, ZNF644, ZNF675, ZNF681, ZNF827, ZNF85, ZNF92, ZNRF1, ZSWIM8, ZW10, ZYG11B, ZYX

Targets supported by HITS-CLIP, PAR-CLIP (66):
- ASNS (asparagine synthetase (glutamine-hydrolyzing))
- TAOK1 (TAO kinase 1)
- RORA (RAR related orphan receptor A)
- KPNB1 (karyopherin subunit beta 1)
- PRRC1 (proline rich coiled-coil 1)
- CEPT1 (choline/ethanolamine phosphotransferase 1)
- RPRD2 (regulation of nuclear pre-mRNA domain containing 2)
- VPS35 (VPS35 retromer complex component)
- FAU (FAU ubiquitin like and ribosomal protein S30 fusion)
- PCBP2 (poly(rC) binding protein 2)
- PYGO2 (pygopus family PHD finger 2)
- ANKRD12 (ankyrin repeat domain 12)
- KBTBD4 (kelch repeat and BTB domain containing 4)
- CALM3 (calmodulin 3)
- SHISA5 (shisa family member 5)
- NEDD1 (NEDD1 gamma-tubulin ring complex targeting factor)
- SMARCA4 (SWI/SNF related BAF chromatin remodeling complex subunit ATPase 4)
- ELOA (elongin A)
- IGF1R (insulin like growth factor 1 receptor)
- PAFAH1B1 (platelet activating factor acetylhydrolase 1b regulatory subunit 1)
- ARF6 (ARF GTPase 6)
- RARG (retinoic acid receptor gamma)
- CHD9 (chromodomain helicase DNA binding protein 9)
- HIPK1 (homeodomain interacting protein kinase 1)
- SLC25A32 (solute carrier family 25 member 32)
- POGZ (pogo transposable element derived with ZNF domain)
- KMT2C (lysine methyltransferase 2C)
- FAF2 (Fas associated factor family member 2)
- TMCC1 (transmembrane and coiled-coil domain family 1)
- ABL2 (ABL proto-oncogene 2, non-receptor tyrosine kinase)
- ARID5B (AT-rich interaction domain 5B)
- NAPB (NSF attachment protein beta)
- CAPRIN1 (cell cycle associated protein 1)
- CCNB1 (cyclin B1)
- WNK1 (WNK lysine deficient protein kinase 1)
- SBNO1 (strawberry notch homolog 1)
- HNRNPUL1 (heterogeneous nuclear ribonucleoprotein U like 1)
- MGAT3 (beta-1,4-mannosyl-glycoprotein 4-beta-N-acetylglucosaminyltransferase)
- KMT2A (lysine methyltransferase 2A)
- PGK1 (phosphoglycerate kinase 1)
- UGCG (UDP-glucose ceramide glucosyltransferase)
- SMOC1 (SPARC related modular calcium binding 1)
- AGO1 (argonaute RISC component 1)
- TMED7 (transmembrane p24 trafficking protein 7)
- MTMR12 (myotubularin related protein 12)
- CCT3 (chaperonin containing TCP1 subunit 3)
- LYSMD3 (LysM domain containing 3)
- DICER1 (dicer 1, ribonuclease III)
- ALDH6A1 (aldehyde dehydrogenase 6 family member A1)
- FOXO1 (forkhead box O1)
- WEE1 (WEE1 G2 checkpoint kinase)
- MAP4K3 (mitogen-activated protein kinase kinase kinase kinase 3)
- VPS37B (VPS37B subunit of ESCRT-I)
- ADNP (activity dependent neuroprotector homeobox)
- QSER1 (glutamine and serine rich 1)
- LSM4 (LSM4 homolog, U6 small nuclear RNA and mRNA degradation associated)
- BBX (BBX high mobility group box domain containing)
- TET3 (tet methylcytosine dioxygenase 3)
- BRD2 (bromodomain containing 2)
- DGCR2 (DiGeorge syndrome critical region gene 2)
- ZBTB10 (zinc finger and BTB domain containing 10)
- ZBTB4 (zinc finger and BTB domain containing 4)
- HNRNPC (heterogeneous nuclear ribonucleoprotein C)
- API5 (apoptosis inhibitor 5)
- SLC7A5 (solute carrier family 7 member 5)
- COA4 (cytochrome c oxidase assembly factor 4 homolog)

Targets supported by HITS-CLIP, PAR-CLIP, qCLASH (1):
ATP5F1B

Targets supported by HITS-CLIP, qCLASH (16):
AFDN, ARPP19, ATF6B, ATL2, AXL, EIF4EBP2, METAP2, NUP133, PSMD7, PTAR1, TCF7L2, TMX2-CTNND1, TOP1, UBXN2B, VCP, ZMYND19

Targets supported by Luciferase Reporter Assay (3):
- NTRK3 (neurotrophic receptor tyrosine kinase 3)
- GLI1 (GLI family zinc finger 1)
- SMO (smoothened, frizzled class receptor)

Targets supported by Microarrays (1):
MGMT

Targets supported by PAR-CLIP (119):
ABRAXAS2 ADORA1 AKIRIN2 ANLN AP3M1 ARSH ASF1B ASH1L ASS1 ATG3 ATP5PD BAMBI BLOC1S2 BLOC1S3 BLTP3A CARM1 CCND1 CCND2 CCNT1 CCT7 CDC42EP2 CDK13 CEP43 CHD1 CHD3
CHMP7 CIT COPS4 CYP2F1 DACT2 DHX58 ECH1 EEF2 EIF2AK3 EPC1 ETS1 FBL FNIP1 FYN GALNT1 GAS2L3 GCM2 GDAP1 GFOD2 GMNN GRB2 GRWD1 HNRNPF HSPD1 IER5
IQGAP1 IRF8 KCTD15 KLHL15 KMT2D KYNU MAPK9 MGAT4C MSH6 MTBP MTCH1 NBEAL2 NCKAP1 NCOA1 NLN NOP2 NSG1 NSL1 OAT OGA OTUD4 PBX1 PCBP1 PFDN1 PIK3AP1
PISD PKM PMS1 PPTC7 PPWD1 PSMD3 RAP2B RIOK3 RPN1 RRM2 S1PR2 SF1 SF3B4 SGPP1 SH3BP5L SLC20A1 SLC25A36 SLC35G1 SMN1 SMN2 SNRNP200 SNX16 SORBS1 SPHKAP STX3
TBC1D5 TBCE TLCD4 TM2D2 TMEM248 TNRC6A TRIM46 TTF2 TUBA1C VPS13B VPS13C WDR33 WTAP XIRP2 ZC3HAV1 ZDHHC3 ZNF146 ZNF207 ZNF800

Targets supported by PAR-CLIP, qCLASH (2):
NPHP3, PPP1R3D

Targets supported by qCLASH (27):
- RNPS1 (RNA binding protein with serine rich domain 1)
- ALMS1 (ALMS1 centrosome and basal body associated protein)
- RPL41 (ribosomal protein L41)
- ATG2B (autophagy related 2B)
- CHD4 (chromodomain helicase DNA binding protein 4)
- LIPA (lipase A, lysosomal acid type)
- NUP153 (nucleoporin 153)
- TDG (thymine DNA glycosylase)
- RPS27 (ribosomal protein S27)
- CARMIL1 (capping protein regulator and myosin 1 linker 1)
- UBXN4 (UBX domain protein 4)
- MAP3K11 (mitogen-activated protein kinase kinase kinase 11)
- FAM193B (family with sequence similarity 193 member B)
- HSPA8 (heat shock protein family A (Hsp70) member 8)
- FOXO3 (forkhead box O3)
- ATP1B1 (ATPase Na+/K+ transporting subunit beta 1)
- HMGN2 (high mobility group nucleosomal binding domain 2)
- TMEM33 (transmembrane protein 33)
- DDX18 (DEAD-box helicase 18)
- SCFD2 (sec1 family domain containing 2)
- RPP30 (ribonuclease P/MRP subunit p30)
- ALG3 (ALG3 alpha-1,3- mannosyltransferase)
- TRIB1 (tribbles pseudokinase 1)
- UVRAG (UV radiation resistance associated)
- C2CD3 (C2 domain containing 3 centriole elongation regulator)
- TBC1D2B (TBC1 domain family member 2B)
- MED25 (mediator complex subunit 25)
